Disease: Atopic rhinitis
Species: Homo sapiens
Database: DisGeNET, all sources
UMLS: C0002103
Class: Disease or Syndrome

Score 0.1 to 0.3 (10):
BCL2, IFNG, IL2, IL4, IL5, MUC5AC, PRKG1, CCL11, TACR1, TGFB1

Score below 0.1, mostly text-mined (3):
LBR, CCL2, CCR2
